Organism: Homo sapiens
Source: Harmonizome dataset HPO Gene-Disease Associations
Set type: phenotype
Association: gene-phenotype associations by mapping disease genes to disease phenotypes
Measurement: association by data aggregation

Genes (14):
COL17A1 DLX3 EFNB1 ERCC2 ERCC3 GJA1 GTF2H5 HRAS ITGB4 KRT14 LAMA3 LAMB3 LAMC2 SLURP1

Gene list: fragile nails
Nails that easily break. (Human Phenotype Ontology, HP_0001808)
Link: http://compbio.charite.de/hpoweb/showterm?id=HP:0001808
